nucleus organization
Arabidopsis thaliana, Gene Ontology annotations

A process that is carried out at the cellular level which results in the assembly, arrangement of constituent parts, or disassembly of the nucleus.

Identifier: GO:0006997
Synonyms: nuclear organisation; nuclear organization
Parent terms: is a organelle organization
Child terms with annotated genes: karyogamy (30); nuclear envelope organization (11); nuclear pore organization (4); nucleolus organization (4); nuclear matrix organization (1)
Aspect: biological process
Evidence codes: IBA biological aspect of ancestor; IEA electronic annotation; IGI genetic interaction; IMP mutant phenotype

Genes annotated directly (12):
- WIP1 (WPP domain interacting protein 1): acts upstream of or within, IGI with WIP3, WIP2 PMID:22270916 | involved in, IBA
- AT4G23950 (Galactose-binding protein): acts upstream of or within, IGI with AT1G71360 PMID:25217773
- NUP1 (nuclear pore complex protein): acts upstream of or within, IMP PMID:21818409
- LINC1 (little nuclei1): acts upstream of or within, IMP PMID:23396599 | involved in, IMP PMID:24308514; IEA; IBA
- LINC4 (branched-chain amino acid aminotransferase 5 / branched-chain amino acid transaminase 5 (BCAT5);little nuclei4): acts upstream of or within, IMP PMID:23396599 | involved in, IMP PMID:24308514; IEA; IBA
- WIP2 (WPP domain interacting protein 2): acts upstream of or within, IGI with WIP3, WIP1 PMID:22270916 | involved in, IBA
- WIP3: acts upstream of or within, IGI with WIP1, WIP2 PMID:22270916 | involved in, IBA
- SUN1 (SAD1/UNC-84 domain protein 1): acts upstream of or within, IGI with SUN2 PMID:22270916; IMP PMID:25217773 | involved in, IMP PMID:21294795; IEA
- SUN2 (SAD1/UNC-84 domain protein 2): acts upstream of or within, IGI with SUN1 PMID:22270916 | involved in, IMP PMID:21294795; IEA
- LINC2 (nuclear matrix constituent protein-like protein): involved in, IMP PMID:24308514; IEA; IBA
- AT1G71360 (Galactose-binding protein): acts upstream of or within, IGI with AT4G23950 PMID:25217773
- LINC3 (little nuclei3): involved in, IMP PMID:24308514; IEA; IBA

Further genes annotated to more specific terms (48):
ARP6, AT1G07970, AT1G24310, AT1G76110, AT3G16310, AT4G31430, AT5G20200, AT5G23405, AT5G40530, AT5G46070, AT5G46560, AT5G62440, BLH1, CPSF73-II, EDA24, EDA25, EDA30, EDA31, EDA32, EDA34, EDA35, EDA36, EDA39, EDA40, EDA41,
EMB3006, EMB3142, GFA2, HMG, HMGB6, IND, MEE23, NFD1, NFD2, NFD3, NFD4, NFD5, NFD6, NOP10, SBP2, SNF7.1, SNF7.2, SYCO ARATH, VPS20.1, VPS20.2, VPS60.1, VPS60.2, WDR55
